Gene set: itk
Organism: Homo sapiens
Source: Harmonizome dataset GeneRIF Biological Term Annotations
Set type: biological term
Association: gene-biological term associations from literature-supported statements describing functions of genes
Measurement: association by literature curation
IL2-inducible T-cell kinase. This gene encodes an intracellular tyrosine kinase expressed in T-cells. The protein contains both SH2 and SH3 domains which are often found in intracellular kinases. It is thought to play a role in T-cell proliferation and differentiation. [provided by RefSeq, Jul 2008] (NCBI Entrez Gene Database, 3702)

Genes (16):
- BTK (Bruton tyrosine kinase)
- CXCL12 (C-X-C motif chemokine ligand 12)
- CXCR4 (C-X-C motif chemokine receptor 4)
- DEF6 (DEF6 guanine nucleotide exchange factor)
- FOXP3 (forkhead box P3)
- GNA13 (G protein subunit alpha 13)
- ITK (IL2 inducible T cell kinase)
- LAT (linker for activation of T cells)
- LCK (LCK proto-oncogene, Src family tyrosine kinase)
- LCP2 (lymphocyte cytosolic protein 2)
- PTPN22 (protein tyrosine phosphatase non-receptor type 22)
- SH2D2A (SH2 domain containing 2A)
- SRF (serum response factor)
- TEC (tec protein tyrosine kinase)
- TXK (TXK tyrosine kinase)
- ZAP70 (zeta chain of T cell receptor associated protein kinase 70)
